Spinal dysraphism
Homo sapiens, Human Phenotype Ontology gene annotations

A heterogeneous group of congenital spinal anomalies that result from defective closure of the neural tube early in fetal life.

Identifier: HP:0010301
Synonyms: Incomplete closure of the vertebral arch
Parent terms: is a Abnormal spinal cord morphology; is a Neural tube defect
Child terms with annotated genes: Spina bifida (133); Myeloschisis (1)

Genes with this phenotype in their diseases (18):
- RMRP (RNA component of mitochondrial RNA processing endoribonuclease): Cartilage-hair hypoplasia (ORPHA:175, very frequent)
- UBA2 (ubiquitin like modifier activating enzyme 2): Aplasia cutis congenita (ORPHA:1114, very frequent)
- HAAO (3-hydroxyanthranilate 3,4-dioxygenase): vertebral, cardiac, renal, and limb defects syndrome 1 (OMIM:617660, 1/2)
- KIF22 (kinesin family member 22): spondyloepimetaphyseal dysplasia with multiple dislocations (OMIM:603546)
- SOX9 (SRY-box transcription factor 9): campomelic dysplasia (OMIM:114290, 1/5)
- DACT1 (dishevelled binding antagonist of beta catenin 1): Craniorachischisis (ORPHA:63260, very frequent)
- PIK3CA (phosphatidylinositol-4,5-bisphosphate 3-kinase catalytic subunit alpha): CLOVES syndrome (OMIM:612918, occasional)
- DLL4 (delta like canonical Notch ligand 4): Aplasia cutis congenita (ORPHA:1114, very frequent)
- MTR (5-methyltetrahydrofolate-homocysteine methyltransferase): Folate-Sensitive Neural Tube Defects (OMIM:601634)
- ITGB4 (integrin subunit beta 4): Aplasia cutis congenita (ORPHA:1114, very frequent)
- MEG3 (maternally expressed 3): Kagami-Ogata syndrome due to paternal uniparental disomy of chromosome 14 (ORPHA:96334, occasional)
- PLEC (plectin): Aplasia cutis congenita (ORPHA:1114, very frequent)
- BMS1 (BMS1 ribosome biogenesis factor): Aplasia cutis congenita (ORPHA:1114, very frequent)
- MTHFR (methylenetetrahydrofolate reductase): Folate-Sensitive Neural Tube Defects (OMIM:601634)
- RTL1 (retrotransposon Gag like 1): Kagami-Ogata syndrome due to paternal uniparental disomy of chromosome 14 (ORPHA:96334, occasional)
- MTRR (5-methyltetrahydrofolate-homocysteine methyltransferase reductase): Folate-Sensitive Neural Tube Defects (OMIM:601634)
- MTHFD1 (methylenetetrahydrofolate dehydrogenase, cyclohydrolase and formyltetrahydrofolate synthetase 1): Folate-Sensitive Neural Tube Defects (OMIM:601634)
- DLK1 (delta like non-canonical Notch ligand 1): Kagami-Ogata syndrome due to paternal uniparental disomy of chromosome 14 (ORPHA:96334, occasional)

Further genes annotated to more specific terms (130):
ACTB, AMER1, ARID1B, ARVCF, ATP6V1B2, B3GLCT, BAZ1B, BICD2, BMP2, BRAF, BRCA1, BRCA2, BRIP1, BUD23, CCBE1, CCNQ, CDK13, CHN1, CHRNG, CLIP2, COL18A1, COLEC10, COLEC11, COMT, CREBBP,
CTNNB1, CUL7, DARS1, DLL3, DNAJC30, EBF3, EFEMP2, EIF4H, ELN, EP300, ERCC4, FAAP100, FANCA, FANCB, FANCC, FANCD2, FANCE, FANCF, FANCG, FANCI, FANCL, FANCM, FIBP, FKBP6, FLI1,
FLNA, FLNB, FUZ, GDF3, GDF6, GP1BB, GTF2I, GTF2IRD1, GTF2IRD2, HES7, HIRA, HMX1, HRAS, IRF6, JMJD1C, KCNH1, LFNG, LIMK1, LMX1B, MAD2L2, MAFB, MAP3K7, MASP1, MEOX1, MESP2,
METTL27, MYH3, NCF1, NEK9, NF1, NOTCH2NLC, NR6A1, PALB2, PAX3, PHGDH, POLA1, PORCN, PSAT1, PSMD12, PTCH1, PTDSS1, PTPN11, PUF60, RAB23, RAD51, RAD51C, RAF1, RBM8A, RECQL4, RFC2,
RFWD3, RIPPLY2, RORA, RPS19, RREB1, RUNX2, SALL4, SEC24C, SLC25A19, SLC26A2, SLX4, SNRPB, SRRM2, STX1A, SUPT16H, TBC1D24, TBL2, TBX1, TBX6, TBXT, TMEM270, TRIM36, UBE2T, UFD1, VANGL1,
VANGL2, VPS37D, WBP11, XRCC2, ZIC1
